# hereditary spastic paraplegia 54

Organism: Homo sapiens
Source: Alliance of Genome Resources disease annotations
Evidence codes: IAGP association of genotype and phenotype; IEA electronic annotation

A hereditary spastic paraplegia that has material basis in mutation in the DDHD2 gene on chromosome 8p11.

Associated genes (3):
- SEC23IP (SEC23 interacting protein): implicated via orthology, IEA based on DDL1 (Sce)
- DDHD2 (DDHD domain containing 2): implicated, IAGP | implicated via orthology, IEA based on DDL1 (Sce), Ddhd2 (Mmu)
- DDHD1 (DDHD domain containing 1): implicated via orthology, IEA based on DDL1 (Sce)

Identifier: DOID:0110806
Synonyms: autosomal recessive spastic paraplegia 54; autosomal recessive spastic paraplegia type 54; DDHD2-RELATED DISORDERS; SPG54
Parent terms: is a autosomal recessive disease; is a hereditary spastic paraplegia
